larc
Homo sapiens, Harmonizome dataset GeneRIF Biological Term Annotations

Set type: biological term
Association: gene-biological term associations from literature-supported statements describing functions of genes
Measurement: association by literature curation

Genes (8):
- TYMS (thymidylate synthetase)
- TK2 (thymidine kinase 2)
- TYMP (thymidine phosphorylase)
- TK1 (thymidine kinase 1)
- TKTL1 (transketolase like 1)
- KRAS (KRas proto-oncogene, GTPase)
- DPYD (dihydropyrimidine dehydrogenase)
- CCL20 (C-C motif chemokine ligand 20)
